Relations of Homo sapiens MMP28 in MSigDB transcription factor motif sets, through Pathway Commons

MMP28 has its expression controlled by PAX4; PITX2; TP53.